cardiac jelly
Mus musculus, Alliance of Genome Resources curated wild-type expression

Identifier: EMAPA:32687
Parent terms: part of heart
Child terms with annotated genes: common atrial chamber cardiac jelly (1); outflow tract cardiac jelly (2); primitive ventricle cardiac jelly (1)
Aspect: anatomical structure

Genes expressed here (8):
- Cd96 (CD96 antigen): (TS16, RNA in situ) PMID:17847009; (TS15, RNA in situ) PMID:17847009
- Col6a1 (collagen, type VI, alpha 1): (TS17, immunohistochemistry) PMID:9520112
- Col6a2 (collagen, type VI, alpha 2): (TS17, immunohistochemistry) PMID:9520112
- Col6a3 (collagen, type VI, alpha 3): (TS17, immunohistochemistry) PMID:9520112
- Fn1 (fibronectin 1): (TS15, immunohistochemistry) PMID:12663486; (TS17, immunohistochemistry) PMID:12663486; 2 more
- Itgb2 (integrin beta 2): (TS17, immunohistochemistry) PMID:20069263
- Myh10 (myosin, heavy polypeptide 10, non-muscle): (TS13, immunohistochemistry) PMID:9842715; (TS14, immunohistochemistry) PMID:9842715
- Myh9 (myosin, heavy polypeptide 9, non-muscle): (TS13, immunohistochemistry) PMID:9842715; (TS14, immunohistochemistry) PMID:9842715

Further genes annotated to more specific terms (4):
- Crip2 (cysteine rich protein 2)
- Hapln1 (hyaluronan and proteoglycan link protein 1)
- Mef2c (myocyte enhancer factor 2C)
- Tnc (tenascin C)
